Organism: Homo sapiens
Source: Enrichr library PheWeb 2019
Set type: genes mapped to variants associated with a trait
Resource: http://pheweb.sph.umich.edu/

Genes (14):
CFAP57, ITIH3, DHX35, SPCS1, TSNARE1, C1orf210, GLT8D1, CD109, GPR78, TMEM125, NEK4, NDUFA10, ITIH1, EBNA1BP2

Set: Poisoning by agents primarily affecting blood constituents
